GO term: DNA deamination
Species: Homo sapiens
Database: Gene Ontology annotations
Description: The removal of an amino group from a nucleotide base in DNA. An example is the deamination of cytosine to produce uracil.
Identifier: GO:0045006
Parent terms: is a DNA modification
Child terms with annotated genes: DNA cytosine deamination (9)
Aspect: biological process
Evidence codes: IDA direct assay

Genes annotated directly (4):
- EXOSC6 (exosome component 6): involved in, IDA PMID:21255825
- EXOSC4 (exosome component 4): involved in, IDA PMID:21255825
- EXOSC3 (exosome component 3): involved in, IDA PMID:21255825
- EXOSC5 (exosome component 5): involved in, IDA PMID:21255825

Further genes annotated to more specific terms (9):
- AICDA (activation induced cytidine deaminase)
- APOBEC3A (apolipoprotein B mRNA editing enzyme catalytic subunit 3A)
- APOBEC3B (apolipoprotein B mRNA editing enzyme catalytic subunit 3B)
- APOBEC3C (apolipoprotein B mRNA editing enzyme catalytic subunit 3C)
- APOBEC3D (apolipoprotein B mRNA editing enzyme catalytic subunit 3D)
- APOBEC3F (apolipoprotein B mRNA editing enzyme catalytic subunit 3F)
- APOBEC3G (apolipoprotein B mRNA editing enzyme catalytic subunit 3G)
- APOBEC3H (apolipoprotein B mRNA editing enzyme catalytic subunit 3H)
- CDADC1 (cytidine and dCMP deaminase domain containing 1)
